Set: PMC6722120 F4
Species: Homo sapiens
Database: Enrichr library PFOCR Pathways 2023
Study: PMC6722120
Set type: genes read from a pathway figure of a published paper
Resource: https://pfocr.wikipathways.org/

Genes (16):
GSK3B IKBKB MET ARAF MAP2K2 FGFR3 PAK4 ERBB3 AKT2 MTOR FGFR4 RAF1 MAPK3 EGFR PTK2 ERBB2
